METTL21A (Homo sapiens): relations recorded in curated interaction databases

METTL21A interacts with ARPC4 (IntAct/BioGRID) [PMID 32296183]; ATRIP (IntAct/BioGRID) [PMID 25416956]; BAG1 (BioGRID) [PMID 33961781]; BAG2 (BioGRID) [PMID 33961781]; BAG3 (IntAct/BioGRID) [PMID 23824909, 28514442, 33961781]; CCDC88A (BioGRID) [PMID 23349634]; DDX39A (BioGRID) [PMID 32393512]; DYNC1H1 (BioGRID) [PMID 23349634]; FAM200C (IntAct/BioGRID) [PMID 21516116, 31515488, 32296183]; HSPA1A (BioGRID) [PMID 23349634, 33961781]; HSPA1B (BioGRID) [PMID 23349634, 33961781]; HSPA1L (BioGRID) [PMID 23349634]; HSPA2 (BioGRID) [PMID 23349634, 33961781]; HSPA4 (IntAct/BioGRID) [PMID 23349634, 26186194, 28514442, 33961781]; HSPA4L (BioGRID) [PMID 23349634, 33961781]; HSPA5 (BioGRID) [PMID 23349634]; HSPA7 (BioGRID) [PMID 23349634, 33961781]; HSPA8 (IntAct/BioGRID) [PMID 23349634, 26115316, 26186194, 28514442, 33961781]; HSPA9 (BioGRID) [PMID 23349634]; HSPBP1 (IntAct/BioGRID) [PMID 23349634, 28514442, 33961781]; HSPH1 (BioGRID) [PMID 23349634, 33961781]; KIF20A (BioGRID) [PMID 31586073]; LNX1 (IntAct/BioGRID) [PMID 25416956, 29892012]; LZTS1 (IntAct/BioGRID) [PMID 32296183]; MEI4 (IntAct/BioGRID) [PMID 32296183].
METTL21A interacts with MEOX2 (BioGRID) [PMID 32296183]; METTL21C (BioGRID) [PMID 23349634]; MSRB3 (IntAct/BioGRID) [PMID 32296183]; NCALD (BioGRID) [PMID 23349634]; PFDN5 (IntAct/BioGRID) [PMID 32296183]; PRNP (BioGRID) [PMID 36543142]; VCPKMT (BioGRID) [PMID 23349634]; ZNF620 (IntAct/BioGRID) [PMID 32296183]; ZNF655 (IntAct/BioGRID) [PMID 32296183]; ZRANB1 (IntAct/BioGRID) [PMID 32296183].